Organism: Caenorhabditis elegans
Source: Gene Ontology annotations
Aspect: molecular function
Evidence codes: IBA biological aspect of ancestor; IEA electronic annotation

Genes annotated directly (3):
- cgt-1: enables, IEA; IBA
- cgt-2: enables, IEA; IBA
- cgt-3: enables, IEA; IBA

GO term: ceramide glucosyltransferase activity
Catalysis of the reaction: an N-acylsphing-4-enine + UDP-alpha-D-glucose = a beta-D-glucosyl-(1<->1')-N-acylsphing-4-enine + H+ + UDP.
Identifier: GO:0008120
Parent terms: is a UDP-glucosyltransferase activity
